Central opacification of the cornea
Homo sapiens, Human Phenotype Ontology gene annotations

Reduced transparency of the central portion of the corneal stroma.

Identifier: HP:0011493
Parent terms: is a Opacification of the corneal stroma
Child terms with annotated genes: Band keratopathy (14); Central corneal dystrophy (1); Central posterior corneal opacity (1)

Genes with this phenotype in their diseases (8):
- UBIAD1 (UbiA prenyltransferase domain containing 1): Schnyder corneal dystrophy (OMIM:121800)
- TGFBI (transforming growth factor beta induced): Granular corneal dystrophy type I (ORPHA:98962, frequent); Granular corneal dystrophy type II (ORPHA:98963, very frequent); Lattice corneal dystrophy type I (ORPHA:98964, very frequent)
- CYP1B1 (cytochrome P450 family 1 subfamily B member 1): Peters anomaly (ORPHA:708, very frequent)
- FOXC1 (forkhead box C1): Peters anomaly (ORPHA:708, very frequent)
- PITX2 (paired like homeodomain 2): Peters anomaly (ORPHA:708, very frequent)
- FOXE3 (forkhead box E3): Peters anomaly (ORPHA:708, very frequent)
- TACSTD2 (tumor associated calcium signal transducer 2): Gelatinous drop-like corneal dystrophy (ORPHA:98957, occasional)
- PAX6 (paired box 6): Peters anomaly (ORPHA:708, very frequent)

Further genes annotated to more specific terms (14):
- PTPN2 (protein tyrosine phosphatase non-receptor type 2)
- OVOL2 (ovo like zinc finger 2)
- SLC4A4 (solute carrier family 4 member 4)
- VSX1 (visual system homeobox 1)
- IL2RB (interleukin 2 receptor subunit beta)
- NOD2 (nucleotide binding oligomerization domain containing 2)
- GNAS (GNAS complex locus)
- PTPN22 (protein tyrosine phosphatase non-receptor type 22)
- COL18A1 (collagen type XVIII alpha 1 chain)
- STAT4 (signal transducer and activator of transcription 4)
- CD247 (CD247 molecule)
- IL2RA (interleukin 2 receptor subunit alpha)
- ANKRD55 (ankyrin repeat domain 55)
- JAG1 (jagged canonical Notch ligand 1)
